# Hoarse voice

Organism: Homo sapiens
Source: Human Phenotype Ontology gene annotations

Hoarseness refers to a change in the pitch or quality of the voice, with the voice sounding weak, very breathy, scratchy, or husky.

Genes with this phenotype in their diseases (104):
- TPM2 (tropomyosin 2): Congenital fiber-type disproportion myopathy (ORPHA:2020, occasional)
- GNPTAB (N-acetylglucosamine-1-phosphate transferase subunits alpha and beta): mucolipidosis type II (OMIM:252500); Mucolipidosis type II (ORPHA:576, very frequent); Mucolipidosis type III alpha/beta (ORPHA:423461, occasional)
- ARID1B (AT-rich interaction domain 1B): Coffin-Siris syndrome 1 (OMIM:135900)
- KRT6A (keratin 6A): Pachyonychia congenita (ORPHA:2309, very rare)
- TRHR (thyrotropin releasing hormone receptor): Resistance to thyrotropin-releasing hormone syndrome (ORPHA:99832, frequent)
- KRT16 (keratin 16): Pachyonychia congenita (ORPHA:2309, very rare)
- ADAR (adenosine deaminase RNA specific): Aicardi-Goutières syndrome (ORPHA:51, occasional)
- LIMK1 (LIM domain kinase 1): Williams syndrome (ORPHA:904, very frequent)
- EDA (ectodysplasin A): X-linked hypohidrotic ectodermal dysplasia (OMIM:305100)
- GTF2IRD2 (GTF2I repeat domain containing 2): Williams syndrome (ORPHA:904, very frequent)
- IDS (iduronate 2-sulfatase): mucopolysaccharidosis type 2 (OMIM:309900)
- GDAP1 (ganglioside induced differentiation associated protein 1): Charcot-Marie-Tooth disease, axonal, with vocal cord paresis, autosomal recessive (OMIM:607706, 6/9); Autosomal recessive Charcot-Marie-Tooth disease with hoarseness (ORPHA:101097, frequent); Charcot-Marie-Tooth disease type 4A (ORPHA:99948, frequent)
- IFIH1 (interferon induced with helicase C domain 1): Aicardi-Goutières syndrome (ORPHA:51, occasional)
- RNASEH2C (ribonuclease H2 subunit C): Aicardi-Goutières syndrome (ORPHA:51, occasional)
- ACTA1 (actin alpha 1, skeletal muscle): Congenital fiber-type disproportion myopathy (ORPHA:2020, occasional)
- BAZ1B (bromodomain adjacent to zinc finger domain 1B): Williams syndrome (ORPHA:904, very frequent)
- SDHD (succinate dehydrogenase complex subunit D): pheochromocytoma/paraganglioma syndrome 1 (OMIM:168000)
- CD40LG (CD40 ligand): hyper-IgM syndrome type 1 (OMIM:308230, 1/1)
- STX1A (syntaxin 1A): Williams syndrome (ORPHA:904, very frequent)
- ITGA7 (integrin subunit alpha 7): Congenital fiber-type disproportion myopathy (ORPHA:2020, occasional)
- RNU7-1 (RNA, U7 small nuclear 1): Aicardi-Goutières syndrome (ORPHA:51, occasional)
- FBN1 (fibrillin 1): Acromicric dysplasia (ORPHA:969, occasional); Acromicric dysplasia (OMIM:102370)
- SDHC (succinate dehydrogenase complex subunit C): pheochromocytoma/paraganglioma syndrome 3 (OMIM:605373)
- SHOC2 (SHOC2 leucine rich repeat scaffold protein): Noonan syndrome-like disorder with loose anagen hair 1 (OMIM:607721, 6/25)
- IQSEC2 (IQ motif and Sec7 domain ArfGEF 2): Microduplication Xp11.22p11.23 syndrome (ORPHA:217377, frequent)
- RAI1 (retinoic acid induced 1): Smith-Magenis syndrome (ORPHA:819, very frequent); Smith-Magenis syndrome (OMIM:182290, 68/84)
- RFC2 (replication factor C subunit 2): Williams syndrome (ORPHA:904, very frequent)
- NLRP1 (NLR family pyrin domain containing 1): recurrent respiratory papillomatosis (OMIM:618803, 2/2)
- TREX1 (three prime repair exonuclease 1): Aicardi-Goutières syndrome (ORPHA:51, occasional)
- PPP3CA (protein phosphatase 3 catalytic subunit alpha): developmental and epileptic encephalopathy 91 (OMIM:617711, 1/6)
- NFE2L2 (NFE2 like bZIP transcription factor 2): immunodeficiency, developmental delay, and hypohomocysteinemia (OMIM:617744, 1/4)
- METTL27 (methyltransferase like 27): Williams syndrome (ORPHA:904, very frequent)
- TMEM270 (transmembrane protein 270): Williams syndrome (ORPHA:904, very frequent)
- EIF4H (eukaryotic translation initiation factor 4H): Williams syndrome (ORPHA:904, very frequent)
- POU1F1 (POU class 1 homeobox 1): pituitary hormone deficiency, combined, 1 (OMIM:613038, 1/1)
- MAP3K20 (mitogen-activated protein kinase kinase kinase 20): Congenital fiber-type disproportion myopathy (ORPHA:2020, occasional)
- FKBP6 (FKBP prolyl isomerase family member 6 (inactive)): Williams syndrome (ORPHA:904, very frequent)
- MYL2 (myosin light chain 2): Congenital fiber-type disproportion myopathy (ORPHA:2020, occasional)
- RNASEH2A (ribonuclease H2 subunit A): Aicardi-Goutières syndrome (ORPHA:51, occasional)
- SPART (spartin): Autosomal recessive spastic paraplegia type 20 (ORPHA:101000, occasional)
- TSHB (thyroid stimulating hormone subunit beta): Isolated thyroid-stimulating hormone deficiency (ORPHA:90674, frequent)
- SELENON (selenoprotein N): Congenital fiber-type disproportion myopathy (ORPHA:2020, occasional)
- ACAN (aggrecan): spondyloepimetaphyseal dysplasia, aggrecan type (OMIM:612813, 2/3); Spondyloepimetaphyseal dysplasia, aggrecan type (ORPHA:171866, frequent)
- C1R (complement C1r): Periodontal Ehlers-Danlos syndrome (ORPHA:75392, frequent); Ehlers-Danlos syndrome, periodontal type 1 (OMIM:130080)
- MFN2 (mitofusin 2): Autosomal dominant Charcot-Marie-Tooth disease type 2A2 (ORPHA:99947, occasional)
- MYH14 (myosin heavy chain 14): MYH14-related peripheral neuropathy-myopathy-hoarseness-hearing loss syndrome (ORPHA:397744, frequent); peripheral neuropathy-myopathy-hoarseness-hearing loss syndrome (OMIM:614369, 8/15)
- FLNA (filamin A): Melnick-Needles syndrome (OMIM:309350)
- EZH2 (enhancer of zeste 2 polycomb repressive complex 2 subunit): Weaver syndrome (ORPHA:3447, very frequent)
- AIP (AHR interacting HSP90 co-chaperone): Acromegaly (ORPHA:963, frequent)
- LAMC2 (laminin subunit gamma 2): Severe generalized junctional epidermolysis bullosa (ORPHA:79404, frequent)
- SLC26A2 (solute carrier family 26 member 2): diastrophic dysplasia (OMIM:222600)
- BUD23 (BUD23 rRNA methyltransferase and ribosome maturation factor): Williams syndrome (ORPHA:904, very frequent)
- KRT5 (keratin 5): epidermolysis bullosa simplex 1A, generalized severe (OMIM:131760, 1/1); Autosomal dominant generalized epidermolysis bullosa simplex, severe form (ORPHA:79396, occasional)
- C1S (complement C1s): Periodontal Ehlers-Danlos syndrome (ORPHA:75392, frequent)
- TBL2 (transducin beta like 2): Williams syndrome (ORPHA:904, very frequent)
- GTF2I (general transcription factor IIi): Williams syndrome (ORPHA:904, very frequent)
- CLIP2 (CAP-Gly domain containing linker protein 2): Williams syndrome (ORPHA:904, very frequent)
- GPC4 (glypican 4): Keipert syndrome (ORPHA:2662, frequent); Simpson-Golabi-Behmel syndrome (ORPHA:373, occasional)
- SLC19A2 (solute carrier family 19 member 2): thiamine-responsive megaloblastic anemia syndrome (OMIM:249270)
- MATR3 (matrin 3): amyotrophic lateral sclerosis type 21 (OMIM:606070); Vocal cord and pharyngeal distal myopathy (ORPHA:600, frequent)
- LAMA3 (laminin subunit alpha 3): Severe generalized junctional epidermolysis bullosa (ORPHA:79404, frequent); Laryngo-onycho-cutaneous syndrome (ORPHA:2407, frequent)
- DNAJC30 (DnaJ heat shock protein family (Hsp40) member C30): Williams syndrome (ORPHA:904, very frequent)
- HACD1 (3-hydroxyacyl-CoA dehydratase 1): Congenital fiber-type disproportion myopathy (ORPHA:2020, occasional)
- CDC73 (cell division cycle 73): Parathyroid carcinoma (ORPHA:143, frequent)
- NCF1 (neutrophil cytosolic factor 1): Williams syndrome (ORPHA:904, very frequent)
- EIF4A3 (eukaryotic translation initiation factor 4A3): Richieri Costa-Pereira syndrome (ORPHA:3102, frequent)
- THRA (thyroid hormone receptor alpha): congenital nongoitrous hypothyroidism 6 (OMIM:614450)
- TLK2 (tousled like kinase 2): intellectual developmental disorder, autosomal dominant 57 (OMIM:618050, 1/2)
- SAMHD1 (SAM and HD domain containing deoxynucleoside triphosphate triphosphohydrolase 1): Aicardi-Goutières syndrome (ORPHA:51, occasional)
- TPM3 (tropomyosin 3): Congenital fiber-type disproportion myopathy (ORPHA:2020, occasional)
- SPTBN1 (spectrin beta, non-erythrocytic 1): developmental delay, impaired speech, and behavioral abnormalities (OMIM:619475, 1/29)
- GNE (glucosamine (UDP-N-acetyl)-2-epimerase/N-acetylmannosamine kinase): Sialuria (ORPHA:3166, very frequent)
- SUZ12 (SUZ12 polycomb repressive complex 2 subunit): Weaver syndrome (ORPHA:3447, very frequent)
- GPR101 (G protein-coupled receptor 101): Acromegaly (ORPHA:963, frequent)
- PAX8 (paired box 8): Thyroid ectopia (ORPHA:95712, frequent)
- HRAS (HRas proto-oncogene, GTPase): Costello syndrome (OMIM:218040)
- LIFR (LIF receptor subunit alpha): Stüve-Wiedemann syndrome 1 (OMIM:601559)
- LTBP3 (latent transforming growth factor beta binding protein 3): Acromicric dysplasia (ORPHA:969, occasional); geleophysic dysplasia 3 (OMIM:617809, 3/3)
- APOA1 (apolipoprotein A1): (OMIM:620657, 1/1)
- RNASEH2B (ribonuclease H2 subunit B): Aicardi-Goutières syndrome (ORPHA:51, occasional)
- NKX2-5 (NK2 homeobox 5): Thyroid ectopia (ORPHA:95712, frequent)
- GPC3 (glypican 3): Simpson-Golabi-Behmel syndrome (ORPHA:373, occasional)
- ASAH1 (N-acylsphingosine amidohydrolase 1): Farber disease (ORPHA:333, very frequent); Farber lipogranulomatosis (OMIM:228000, 1/1); Spinal muscular atrophy-progressive myoclonic epilepsy syndrome (ORPHA:2590)
- SDHAF2 (succinate dehydrogenase complex assembly factor 2): pheochromocytoma/paraganglioma syndrome 2 (OMIM:601650)
- VPS37D (VPS37D subunit of ESCRT-I): Williams syndrome (ORPHA:904, very frequent)
- LSM11 (LSM11, U7 small nuclear RNA associated): Aicardi-Goutières syndrome (ORPHA:51, occasional)
- DDRGK1 (DDRGK domain containing 1): spondyloepimetaphyseal dysplasia, Shohat type (OMIM:602557, 1/7); Spondyloepimetaphyseal dysplasia, Shohat type (ORPHA:93352, occasional)
- AGA (aspartylglucosaminidase): aspartylglucosaminuria (OMIM:208400)
- GTF2IRD1 (GTF2I repeat domain containing 1): Williams syndrome (ORPHA:904, very frequent)
- MLXIPL (MLX interacting protein like): Williams-Beuren syndrome (OMIM:194050, frequent)
- SERPING1 (serpin family G member 1): Hereditary angioedema type 1 (ORPHA:100050, occasional)
- LEMD3 (LEM domain containing 3): Buschke-Ollendorff syndrome (OMIM:166700)
- SMS (spermine synthase): intellectual developmental disorder, X-linked, syndromic, Snyder-Robinson type (OMIM:309583, 2/2)
- MAPK1 (mitogen-activated protein kinase 1): Noonan syndrome 13 (OMIM:619087, 1/7)
- LAMB3 (laminin subunit beta 3): Severe generalized junctional epidermolysis bullosa (ORPHA:79404, frequent)
- KRT14 (keratin 14): epidermolysis bullosa simplex 1A, generalized severe (OMIM:131760, 1/1); Autosomal dominant generalized epidermolysis bullosa simplex, severe form (ORPHA:79396, occasional)
- KRT17 (keratin 17): pachyonychia congenita 2 (OMIM:167210); Pachyonychia congenita (ORPHA:2309, very rare)
- AFF2 (ALF transcription elongation factor 2): FRAXE intellectual disability (ORPHA:100973, frequent); FRAXE intellectual disability (OMIM:309548, 1/4)
- MID1 (midline 1): X-linked Opitz G/BBB syndrome (OMIM:300000, 1/7)
- ELN (elastin): Williams syndrome (ORPHA:904, very frequent); Williams-Beuren syndrome (OMIM:194050, frequent)
- TRPV4 (transient receptor potential cation channel subfamily V member 4): scapuloperoneal spinal muscular atrophy, autosomal dominant (OMIM:181405)
- KRT6B (keratin 6B): pachyonychia congenita 2 (OMIM:167210); Pachyonychia congenita (ORPHA:2309, very rare)
- NSD1 (nuclear receptor binding SET domain protein 1): Weaver syndrome (ORPHA:3447, very frequent)
- ECM1 (extracellular matrix protein 1): Lipoid proteinosis (ORPHA:530, very frequent); lipoid proteinosis (OMIM:247100, 10/10)

Further genes annotated to more specific terms (10):
- PIGN (phosphatidylinositol glycan anchor biosynthesis class N)
- SLC26A4 (solute carrier family 26 member 4)
- FOXE1 (forkhead box E1)
- TSHR (thyroid stimulating hormone receptor)
- DUOX2 (dual oxidase 2)
- RTL1 (retrotransposon Gag like 1)
- DLK1 (delta like non-canonical Notch ligand 1)
- LTBP4 (latent transforming growth factor beta binding protein 4)
- MEG3 (maternally expressed 3)
- NKX2-1 (NK2 homeobox 1)

Identifier: HP:0001609
Synonyms: Hoarseness; Husky voice
Parent terms: is a Abnormality of the voice
Child terms with annotated genes: Hoarse cry (21)
